# mitochondrial inner membrane (GO:0005743)

Organism: Caenorhabditis elegans
Source: WormEnrichr library GO Cellular Component 2018
Set type: genes annotated to a Gene Ontology cellular component

Genes (28):
- immt-1 (MICOS complex subunit MIC60-1)
- nuaf-3 (NADH dehydrogenase)
- sdhd-1 (Putative succinate dehydrogenase)
- tin-44 (putative mitochondrial import inner membrane translocase subunit tin-44)
- dhod-1 (Dihydroorotate dehydrogenase (quinone), mitochondrial)
- sod-3 (Superoxide dismutase)
- sod-2 (Superoxide dismutase)
- spg-7 (AFG3-like protein spg-7)
- hop-1 (Presenilin hop-1)
- sdhb-1 (Succinate dehydrogenase)
- slc-25A26 (Mitochondrial carrier protein PET8)
- mev-1 (Succinate dehydrogenase cytochrome b560 subunit, mitochondrial)
- tin-10 (Mitochondrial import inner membrane translocase subunit Tim10)
- mrpl-32 (Large ribosomal subunit protein bL32m)
- mppa-1 (Mitochondrial-processing peptidase subunit alpha)
- immt-2 (MICOS complex subunit MIC60-2)
- hpo-18 (ATP synthase subunit epsilon, mitochondrial)
- ddl-3 (TPR_REGION domain-containing protein)
- sel-12 (Presenilin sel-12)
- letm-1 (Mitochondrial proton/calcium exchanger protein)
- F30F8.9 (Letm1 RBD domain-containing protein)
- F20D6.11 (Rieske domain-containing protein)
- cox-15 (EOG090X04TT)
- clk-1 (NADPH-dependent 3-demethoxyubiquinone 3-hydroxylase, mitochondrial)
- ymel-1 (ATP-dependent zinc metalloprotease YME1 homolog)
- R05D3.6 (Putative ATP synthase subunit epsilon, mitochondrial)
- abtm-1 (ABC transmembrane type-1 domain-containing protein;Iron-sulfur clusters transporter ABCB7, mitochondrial)
- coq-3 (Ubiquinone biosynthesis O-methyltransferase, mitochondrial)
